Organism: Homo sapiens
Source: MSigDB 2026.2.Hs, GO biological process

Members (873):
LTF, MSX1, MIR17, THBS4, SEMA4A, PTCH1, JAG1, VASN, MYB, PRAMEF5, DLX2, IFNG, MIR199A1, SHC1, VASH1, PRICKLE1, EPN1, PPP2CA, PRAMEF2, MIR25, ENPP1, ARPIN, PTPN13, MIR137, NELFB,
AGO1, TTPA, NPHP3, RBBP4, ZFPM2, GATA3, TLR4, CLDN5, DIXDC1, APOH, DMD, MYC, WNT1, SMAD2, BCL7B, FGF3, ACVRL1, CR1, MIR9-1, PTHLH, GDPD2, TRPC5, H4C16, WEE2, ATOH1,
PARP3, CEACAM1, MSTN, TLR2, KLF4, PTH, NFKBIA, QKI, OMA1, AREG, RBPMS2, MDK, WWC2, EFEMP1, REG3G, ULK1, GPR137, NF1, SOSTDC1, RGCC, SS18, CTR9, RBP4, H4C11, WNT11,
MIR182, GDI1, DDIT3, PSMB8, RNF6, BRD9, RIOX1, ASCL2, GDF5, G6PD, BRMS1, INHA, BNIP3, SFMBT1, H4C12, MIR873, MIR30C1, ZBED6, FOXO3, GNAS, CHRD, SRSF6, JAK3, PTPN2, CFL1,
COL5A1, FGF8, CCL11, RORB, CTDP1, NR5A2, TMEM98, MIR106B, PTEN, CUL4B, PKP2, SMAD7, APPL2, LAG3, MAPT, MIR361, SOX2, KAT8, HHEX, WNT9A, CDKL3, CNTF, DAB2IP, GPS2, NFATC1,
PRDM16, DLK1, KISS1, HOXA7, MIR548D1, NKX3-1, FERMT1, NEUROD2, ELAPOR2, SARS1, HES5, DISP3, DICER1, CUL2, PSMA4, BCL7C, MAD2L2, IFNA2, CIB1, DPF2, STAT5A, MIR103A1, GDF15, IL6, H4C8,
MAFB, EGFR, KISS1R, UCN2, DLX1, CRP, HLA-G, MIR34B, CD69, PIN1, PRAMEF12, S1PR3, MIR130A, TNFSF18, LGALS1, LILRB3, MEN1, AHSG, TNFSF4, ZNF706, BCAT2, ANXA1, LRP3, TREM2, PRAMEF33,
MIR125A, CDH1, CCL3, ADGRB2, MIR101-1, CCN3, E2F2, TNMD, SOX8, IL13, STATH, MIR143, CER1, RUNX3, SIX3, SOX15, PTPRS, MIR212, IL4, H4C3, RAG2, FRS2, TUNAR, APPBP2, CERS2,
FGF23, HOXB8, PRMT1, SPRED2, PAX6, MIR34A, NFE2L2, ADIPOR1, ZNF296, MIR939, MIR483, THBS2, PAF1, DCN, STAT1, WWC3, ADIPOQ, INHBE, MT3, C1QC, PTK2B, TWIST2, MINAR1, WWTR1, SMARCD1,
ING1, MIR1-1, COL5A2, EPHA3, IL1B, HPN, RMP64, MIR1298, REG3A, FYN, PDCD4, RARA, HOOK3, RUFY3, HMGB1, GPR55, VGLL4, MIR27A, ACTL6B, MIR205, SIN3A, KREMEN1, TMEM64, CDKN1B, IGF1,
MIR204, SEMA5A, BCOR, SOCS1, MIR146A, GDF2, CAV3, ZC3H8, IDH2, MIR106A, MYOZ1, SUFU, TRIB1, CCN4, MIR518B, USF3, BCL11A, WDTC1, ROBO2, BBS2, ROCK1, HYAL3, PRAMEF4, CST3, LHX2,
CD36, BGLAP, PTBP1, MIR222, HOPX, SPRED3, PPARA, LDLRAD4, THY1, PAK1, DYNLT1, MIR495, MIR140, H4C2, CCN6, NBR1, FGFR3, PSMA6, MIR142, MIR19A, NKX2-5, FOXJ1, ADGRB1, MECP2, MIR19B1,
MIR145, FSTL3, ZNF800, MISO1, SEMA6C, PTPN11, FGF9, ID2, EFNA1, ARF6, EXTL3, MED1, MIR92A1, TCF23, ITGB3, YAP1, KRIT1, H4C15, SLC12A2, AMOT, SNAI2, SMARCA2, NPPB, PRAMEF19, TGFB2,
RAPGEF2, IGF2, BMP4, GGCX, GRM5, SLC6A4, SFRP1, NOTCH1, ABHD17A, KRT15, SOX6, IFNB1, TMEM176A, TBX5, LDLR, CSRP3, SEMA6D, HDAC2, RBBP7, SHH, PRAMEF8, ABCA1, FCGR2B, HES1, DLL1,
PPARG, FBLN5, DSG2, HNRNPU, ACVR1B, METTL14, ATP2B4, TBX3, BMP7, ROCK2, PF4, CEACAM5, ESRRB, DTX1, CDH3, BRMS1L, ANGPTL7, BMP2, MIR199B, IQCB1, CUL4A, TLR3, RPL3L, HDAC4, NR5A1,
ARHGEF15, TMEM176B, ATF2, GPR137B, EHMT1, EREG, LBH, LEO1, PAEP, PRAMEF14, KLK3, ZFP36, RB1, CD160, MIR107, MIR329-1, MIR203A, GHRL, FBN1, SPP1, TP73, YTHDF2, MIR181B1, SIRT2, HEY1,
CDK5RAP2, FLCN, H4C1, AKIRIN1, ULK2, TRIM6, NAXE, LEP, GSK3B, CARM1, PRAMEF9, ADAMTS12, MIR302B, DPYSL5, GTF2I, MIR20A, YY1, NR1D1, MIR10A, WNT3A, NR1H3, KLF7, RAP1GAP, CETP, H4C4,
WNT10B, MTFP1, PSMB9, SAP130, TMEM131L, TRIM11, SPRY2, IL17RD, MIR505, MIR15A, FOXP3, SMAD3, MAP2, LIMD1, MCF2, RBX1, TOMM70, LRP5, RFLNB, MIR16-1, TGFBR1, ZC3H12A, BHLHE41, COL4A2, N4BP2L2,
MIR214, TAOK3, GORASP1, FOXO1, PITX3, CALR, FBXW7, DTNBP1, STAC2, PRMT5, FASLG, MIR372, FERMT2, APOE, EDNRB, RNF10, MIR125B1, BBS12, TNFAIP6, H4C6, EID2B, PSMA5, NFIB, ZNF354C, SYT4,
ARID4A, PGK1, TP53INP1, NGEF, ECM1, BMAL1, SEMA3G, TEK, MIR29A, ITGAV, ACTB, TRPM4, SEMA6A, EFNB3, MIR93, ANKRD26, RUNX1T1, MYOCD, THBS1, HOXA9, ASCL1, ARHGEF2, SRA1, PSMA7, ABCC8,
PRAMEF11, KIAA0319, BCR, FOXA1, MIR27B, NOS3, CLSTN3, INPP5F, ZEB1, BICRA, OSTN, HDAC1, PSMB4, EMILIN1, PRAMEF18, BAMBI, GLI3, IFNL1, SIRT1, RC3H1, CREB3L1, CBLN1, WNT7A, MBD1, ZFHX3,
ADGRV1, MIR128-1, NPPC, CALCA, MIR208A, XBP1, SEMA4D, ING2, FZD7, CXCL10, PRAMEF1, PCM1, NKX2-1, S100B, RTCA, DCC, MIR29B1, C11orf65, EPN2, PSMB10, LILRB1, MAG, TRAK2, HDAC5, YJEFN3,
SIX4, ADAMTS7, CXCR3, ID3, SULF1, RANBP3L, PARP1, IHH, MIR448, AMH, ARHGAP4, TWIST1, FGF13, INPP5D, ISM1, CLEC12A, WT1, TCF15, PDGFB, ZBTB7B, SOX3, TMEM53, SOX10, DNMT1, HEY2,
MESP1, MIR98, CDK6, SOX9, TMSB4X, IGFBP5, PRAMEF22, KANK1, FOXO4, MIR30B, RPS6KA6, SHOC2, PRL, FBXO11, ANP32B, ABCG1, PSMA3, HRG, MIR640, GRIN3A, MIR375, DAAM2, BMP8B, PRAMEF26, TBX2,
NLGN1, MIR675, FOXJ2, TSKU, MIR379, USH2A, FOXP1, MIR202, ADCK1, SOX11, ALPK2, ADAMTS9, TMEM182, ACVR2B, MEIS2, VAT1, NFATC3, PTN, BCL7A, SPARC, HOXA5, PRAMEF20, RTN4R, CHADL, ZNF750,
SKIC8, PINK1, NFATC2, ABCA5, CCR2, SOX4, ZFPM1, SORL1, IPO7, PLK2, RGS4, TMEM178A, MIR149, BICRAL, MIR492, IRF1, SLC7A10, HGS, ZFP36L2, SFRP2, SPINK5, CAV1, RELA, EIF2AK4, PDE3B,
SINHCAF, OSR1, MIR573, SMARCC1, ASPN, SPRY3, FOXE3, TRPV4, ADGRB3, NR1H2, MIR24-1, SMARCA4, GREM1, FIGNL2, SLC4A2, DDB1, CNMD, SDHAF2, NEGR1, GADD45A, MIR302A, ECSCR, MIR18A, APCS, PCID2,
ASXL1, WNT4, MIR193A, B2M, CNTN4, ZFP36L1, SERPINE1, BMP5, OVOL2, CRIM1, TET1, NPR1, AMHR2, SKI, RORA, TCTA, IGDCC4, LRP4, RCAN1, PRAMEF15, ANGPT4, SMURF1, CBFB, WWC1, RHOB,
ZBTB16, MIR217, PRAMEF7, MUL1, PRAMEF25, PRAMEF10, PSMA1, FOXC1, PRAMEF17, MIR487B, MIR320A, PAX4, EPHA4, SUDS3, MIR29C, MIR486-1, MIR138-1, SAP30, PTGR3, PRAMEF27, MIR221, PSMB1, MEIS1, BDNF, DKK1,
INHBA, DSP, IL2, MIR185, HSPG2, CDON, VEGFC, MIR21, MARK1, MIR503, ZNF675, CTNND1, MMP9, PTPN6, YWHAH, CITED1, OGT, TRIO, E2F1, TBX21, NKX3-2, RTN4RL1, MIR26A1, LOXL3, PSMA2,
RFLNA, LDB1, SRGN, COL4A3, TRIM46, DIP2B, GPER1, CDC73, SYNJ2BP, BHLHA15, PIK3CB, PRAMEF13, DUSP18, KLF2, CARTPT, ADAMTS1, FOXA2, SMAD6, LOXL2, ARID4B, LAPTM5, TACSTD2, WNT9B, RTN4, MIXL1,
EPHB1, NOG, SPRY1, CTNNB1, RGMA, SMAD4, MIR18B, MIR885, LRRC17, MIR494, MIR130B, PRTG, IL17F, H4C13, PRAME, MIR181C, LILRB4, FUZ, MIR424, TENT5C, PRAMEF6, SEMA3E, ALOX5, MIR30E, H4C9,
CCR1, VEGFA, SPRED1, SRGAP2C, PRKN, RUNX1, MGARP, CDKN1A, PML, EP300, KLF13, TGFB1, KCNK2, MIR100, GDF11, GAS6, EPHA7, STAB1, ACTL6A, PSMB2, DRD3, HDAC7, PPARD, EFNA3, MIR377,
IL17D, HSPA9, MIR590, CDKN2A, TRIB3, TFRC, NOTCH4, GDF3, NOCT, RC3H2, PTPRM, MIR15B, MIR144, GSK3A, H4C5, CTLA4, F2, POU4F2, TNF, HUWE1, MIR200B, TSPO, TSC22D1, SPI1, ANKRD2,
CNTFR, SPSB3, TMEM119, TBX1, WNT5A, TRIB2, SUZ12, DUSP10, MIR34C, REST, SAP30L, MIR20B, SOCS5, CCDC85B, SLIT1, RGS2, H4C14, PSMB3, PHF14, SERPINF1, OVOL3, ERFE, USP19

Gene list: GOBP_NEGATIVE_REGULATION_OF_DEVELOPMENTAL_PROCESS
negative regulation of developmental process
Exact source: GO:0051093
